Organism: Homo sapiens
Source: DisGeNET, all sources
Class: Disease or Syndrome

Score 0.3 or more (1):
- ERCC3 (ERCC excision repair 3, TFIIH core complex helicase subunit)

Score below 0.1, mostly text-mined (12):
- ERCC2 (ERCC excision repair 2, TFIIH core complex helicase subunit)
- GTF2H1 (general transcription factor IIH subunit 1)
- GTF2H2 (general transcription factor IIH subunit 2)
- GTF2H3 (general transcription factor IIH subunit 3)
- GTF2H4 (general transcription factor IIH subunit 4)
- GTF2H5 (general transcription factor IIH subunit 5)
- MT2A (metallothionein 2A)
- ABCB1 (ATP binding cassette subfamily B member 1)
- XRCC1 (X-ray repair cross complementing 1)
- POLR1G (RNA polymerase I subunit G)
- IMMT (inner membrane mitochondrial protein)
- TBC1D9 (TBC1 domain family member 9)

Disease: Xeroderma pigmentosum, group B
UMLS: C0268136
